Disease: Progressive Supranuclear Palsy Atypical
Species: Homo sapiens
Database: Rat Genome Database disease ontology annotations
Identifier: DOID:9008534
Synonyms: Atypical PSP; Parkinson-Dementia Syndrome
Parent terms: is a Parkinson's disease; is a progressive supranuclear palsy
Evidence codes: EXP inferred from experiment; IAGP association of genotype and phenotype

Genes annotated directly (1):
- MAPT (microtubule associated protein tau): EXP from CTD; IAGP from ClinVar PMID:10202939; IAGP from ClinVar PMID:10514099; 1 more | susceptibility, IAGP from OMIM
